RNF121
Homo sapiens, miEAA, miRTarBase mature

microRNAs (29):
hsa-miR-3941, hsa-miR-603, hsa-miR-3688-5p, hsa-miR-654-5p, hsa-miR-1252-5p, hsa-miR-6748-5p, hsa-miR-4483, hsa-miR-7515, hsa-miR-6745, hsa-miR-4745-5p, hsa-miR-6768-5p, hsa-miR-498-5p, hsa-miR-363-5p, hsa-miR-362-3p, hsa-miR-335-5p, hsa-miR-6766-5p, hsa-miR-4481, hsa-miR-6127, hsa-miR-521, hsa-miR-541-3p, hsa-miR-3154, hsa-miR-1293, hsa-miR-9500, hsa-miR-891a-3p, hsa-miR-8485,
hsa-miR-3185, hsa-miR-6756-5p, hsa-miR-92a-3p, hsa-miR-329-3p
